Relations of Homo sapiens PAFAH1B3 in MSigDB transcription factor motif sets, through Pathway Commons

PAFAH1B3 has its expression controlled by FOXA1; FOXO4; SP1; TCF3; ZEB1.